# Anaphylaxis (non medication)

Organism: Homo sapiens
Source: Enrichr library DisGeNET
Set type: genes associated with a disease
Resource: https://www.disgenet.org

Genes (41):
- ACADM (acyl-CoA dehydrogenase medium chain)
- ANGPT1 (angiopoietin 1)
- CABS1 (calcium binding protein, spermatid associated 1)
- CAP1 (cyclase associated actin cytoskeleton regulatory protein 1)
- CD63 (CD63 molecule)
- CDH15 (cadherin 15)
- COX8A (cytochrome c oxidase subunit 8A)
- CTAA1 (cataract, anterior polar 1)
- DNASE1 (deoxyribonuclease 1)
- ESR1 (estrogen receptor 1)
- F2 (coagulation factor II, thrombin)
- F9 (coagulation factor IX)
- FCGR2A (Fc gamma receptor IIa)
- FCGR2B (Fc gamma receptor IIb)
- FCGR2C (Fc gamma receptor IIc (gene/pseudogene))
- FLG (filaggrin)
- HACD1 (3-hydroxyacyl-CoA dehydratase 1)
- HLA-DQB1 (major histocompatibility complex, class II, DQ beta 1)
- ICAM1 (intercellular adhesion molecule 1)
- IGHE (immunoglobulin heavy constant epsilon)
- IL10 (interleukin 10)
- IL5 (interleukin 5)
- IL9 (interleukin 9)
- KNG1 (kininogen 1)
- LNPEP (leucyl and cystinyl aminopeptidase)
- LTC4S (leukotriene C4 synthase)
- MILR1 (mast cell immunoglobulin like receptor 1)
- NLRP3 (NLR family pyrin domain containing 3)
- NOS3 (nitric oxide synthase 3)
- PITX2 (paired like homeodomain 2)
- RGS13 (regulator of G protein signaling 13)
- RHOA (ras homolog family member A)
- SERPINB6 (serpin family B member 6)
- SORBS1 (sorbin and SH3 domain containing 1)
- STAT3 (signal transducer and activator of transcription 3)
- STAT6 (signal transducer and activator of transcription 6)
- TM7SF2 (transmembrane 7 superfamily member 2)
- TNF (tumor necrosis factor)
- TNFSF10 (TNF superfamily member 10)
- TRPC1 (transient receptor potential cation channel subfamily C member 1)
- WDR11 (WD repeat domain 11)
